microRNA set: positive regulation of natural killer cell differentiation (GO:0032825)
Species: Homo sapiens
Database: miEAA, GO Annotations indirect mature

microRNAs (28):
- hsa-miR-1-3p
- hsa-miR-10a-5p
- hsa-miR-10b-5p
- hsa-miR-122-5p
- hsa-miR-124-3p
- hsa-miR-1285-5p
- hsa-miR-1304-3p
- hsa-miR-155-5p
- hsa-miR-3163
- hsa-miR-335-5p
- hsa-miR-339-5p
- hsa-miR-34a-5p
- hsa-miR-34c-5p
- hsa-miR-3691-3p
- hsa-miR-375-3p
- hsa-miR-4257
- hsa-miR-4421
- hsa-miR-4684-5p
- hsa-miR-5008-5p
- hsa-miR-548c-3p
- hsa-miR-5699-3p
- hsa-miR-5699-5p
- hsa-miR-593-3p
- hsa-miR-6732-3p
- hsa-miR-6818-3p
- hsa-miR-6847-5p
- hsa-miR-6895-3p
- hsa-miR-874-5p
